# Hoxc4 (homeobox C4)

Organism: Mus musculus
Source: RegNetwork

Targets (6):
Sox8 Pbx1 Sall4 Pbx3 Pou2f1 Alx4
